Organism: Homo sapiens
Source: Alliance of Genome Resources disease annotations
Evidence codes: IEA electronic annotation

Associated genes (1):
- MYO9A (myosin IXA): implicated via orthology, IEA based on Myo9a (Mmu)

Disease: obstructive hydrocephalus
A hydrocephalus characterized by cerebrospinal fluid obstruction in the ventricular system.
Identifier: DOID:14159
Synonyms: non-communicating hydrocephalus; noncommunicating hydrocephalus
Parent terms: is a hydrocephalus
